Structure: liver (part 12 of 12)
Species: Mus musculus
Database: Alliance of Genome Resources curated wild-type expression
Identifier: EMAPA:16846
Parent terms: is a organ; part of liver and biliary system
Child terms with annotated genes: hepatic duct intrahepatic part (1); liver parenchyma (84); liver lobe (445); liver vasculature (43); biliary ductule (1)
Aspect: anatomical structure

Genes expressed here, continued:
- Tmprss3: (TS22, RNA in situ) PMID:12466854
- Tmprss6: (TS20, RNA in situ) PMID:12744720; (TS28, RNA in situ) PMID:12744720; 5 more
- Tmsb10: (TS28, RT-PCR) PMID:19233202
- Tmsb15a: (TS28, RT-PCR) PMID:19233202
- Tmsb15b1: (TS28, RT-PCR) PMID:19233202
- Tmsb15b2 (thymosin beta 15b2): (TS28, RT-PCR) PMID:19233202
- Tmsb15l: (TS28, RT-PCR) PMID:19233202
- Tmsb4x: (TS28, RT-PCR) PMID:19233202
- Tmt1b: (TS28, knock-in reporter) PMID:24194600
- Tmx2: (TS28, knock-in reporter) PMID:24194600
- Tnc: (TS17, RT-PCR) PMID:19998061; (TS28, western) PMID:1717349; 4 more
- Tnf (tumor necrosis factor): (TS28, RT-PCR); (TS28, RT-PCR) PMID:8138038; 14 more
- Tnfaip2: (TS24, RNA in situ) PMID:8106408; (TS21, RNA in situ) PMID:8106408; 7 more
- Tnfrsf10b: (TS28, RT-PCR) PMID:30635284
- Tnfrsf11b: (TS28, northern) PMID:9108485
- Tnfrsf12a: (TS27, northern) PMID:10551889; (TS28, northern) PMID:10551889
- Tnfrsf19: (TS28, northern) PMID:10764796
- Tnfrsf1a: (TS24, RT-PCR) PMID:15349890; (TS27, RT-PCR) PMID:8138038; 11 more
- Tnfrsf1b: (TS20, RT-PCR) PMID:8138038; (TS28, RT-PCR) PMID:8138038; 5 more
- Tnfrsf22: (TS22, RT-PCR) PMID:12102730; (TS28, RT-PCR) PMID:12102730; 1 more
- Tnfrsf23: (TS22, RT-PCR) PMID:12102730; (TS28, RT-PCR) PMID:12102730; 2 more
- Tnfrsf26: (TS27, RT-PCR) PMID:22595876
- Tnk2: (TS28, western) PMID:16750431; (TS28, northern) PMID:16052498
- Tnks2 (tankyrase, TRF1-interacting ankyrin-related ADP-ribose polymerase 2): (TS28, knock-in reporter) PMID:24194600
- Tnmd: (TS27, northern) PMID:11357195
- Tnnc1 (troponin C, cardiac/slow skeletal): (TS23, RNA in situ) PMID:21267068
- Tnni3: (TS22, RNA in situ) PMID:14681479
- Tnrc6a: (TS22, RNA in situ) PMID:14681479
- Tns1 (tensin 1): (TS28, western) PMID:9087448; (TS28, northern) PMID:9087448
- Tob2: (TS28, northern) PMID:10940559
- Toe1: (TS28, knock-in reporter) PMID:24194600
- Tomm20: (TS26, western) PMID:28188211; (TS27, western) PMID:30158529; 4 more
- Tomm6: (TS28, knock-in reporter) PMID:24194600
- Tomm70a: (TS22, RNA in situ) PMID:14681479; (TS26, western) PMID:40025034
- Top2a: (TS22, RNA in situ) PMID:14681479
- Top2b: (TS26, northern) PMID:10615047
- Top3b: (TS28, RT-PCR) PMID:11331780
- Topbp1: (TS20, western) PMID:20571081
- Tor1a: (TS26, western) PMID:20015956; (TS27, western) PMID:16364897; 3 more
- Tor1aip1 (torsin A interacting protein 1): (TS28, knock-in reporter) PMID:24194600; (TS28, western) PMID:16364897
- Tor1aip2: (TS28, western) PMID:16364897
- Tor1b: (TS26, western) PMID:20015956; (TS25, western) PMID:20015956; 1 more
- Tor2a: (TS28, western) PMID:20015956; (TS25, western) PMID:20015956
- Tpcn1: (TS28, knock-in reporter) PMID:24194600; (TS28, RT-PCR) PMID:19557428; 1 more
- Tpcn2: (TS28, northern) PMID:19557428; (TS28, RT-PCR) PMID:19557428
- Tpi1: (TS25, RT-PCR) PMID:27215380; (TS22, RNA in situ) PMID:17626619; 2 more
- Tpk1: (TS28, northern) PMID:10567383
- Tpm1: (TS23, RNA in situ) PMID:21267068
- Tpmt: (TS28, RT-PCR) PMID:42019360; (TS27, western) PMID:42019360; 6 more
- Tpp1: (TS28, RT-PCR)
- Tppp: (TS28, knock-in reporter) PMID:24194600
- Tprg1: (TS28, RT-PCR) PMID:18256694
- Tprg1l: (TS28, RT-PCR) PMID:18256694
- Tprn: (TS28, knock-in reporter) PMID:24194600
- Tpsb2 (tryptase beta 2): (TS28, RT-PCR) PMID:14583634
- Trac: (TS28, RT-PCR)
- Tradd: (TS23, western) PMID:10702415; (TS28, RT-PCR) PMID:15537664; 6 more
- Traf2: (TS24, western) PMID:10702415; (TS21, western) PMID:10702415; 8 more
- Traf4: (TS22, RNA in situ) PMID:14681479
- Traf6 (TNF receptor-associated factor 6): (TS19, RT-PCR) PMID:18805969; (TS20, RT-PCR) PMID:18805969
- Traip: (TS24, RNA in situ) PMID:15226823
- Trak1: (TS28, western) PMID:23395375
- Trak2: (TS28, western) PMID:23395375; (TS23, RNA in situ) PMID:21267068
- Trap1: (TS22, western) PMID:19865483; (TS23, western) PMID:19865483; 2 more
- Trappc10 (trafficking protein particle complex 10): (TS28, RT-PCR) PMID:12466854; (TS22, RNA in situ) PMID:14681479
- Trappc14: (TS23, RNA in situ) PMID:21267068
- Trarg1 (trafficking regulator of GLUT4 (SLC2A4) 1): (TS28, RT-PCR) PMID:17689857
- Trbv14: (TS28, RT-PCR)
- Trdmt1 (tRNA aspartic acid methyltransferase 1): (TS28, RNase protection) PMID:9425235
- Trerf1: (TS28, northern) PMID:12556907
- Trf (transferrin): (TS25, northern) PMID:8248032; (TS23, northern) PMID:8248032; 6 more
- Trib1: (TS28, knock-in reporter) PMID:24194600
- Trim10: (TS23, RNA in situ) PMID:21267068; (TS23, RNA in situ) PMID:10207104
- Trim11: (TS28, northern) PMID:18275850
- Trim25: (TS22, RNA in situ) PMID:14681479
- Trim27: (TS28, RT-PCR) PMID:22556269
- Trim28: (TS23, western) PMID:19865483; (TS27, western) PMID:19865483; 3 more
- Trim37: (TS22, RNA in situ) PMID:11578880
- Trim50: (TS24, RT-PCR) PMID:26025256
- Trip13: (TS23, RNA in situ) PMID:21267068; (TS22, RNA in situ) PMID:14681479; 1 more
- Trip4: (TS24, RNA in situ) PMID:15226823
- Trip6: (TS24, RNA in situ) PMID:10826496
- Triqk: (TS28, RT-PCR) PMID:18828657
- Trit1: (TS22, RNA in situ) PMID:14681479
- Trmt112: (TS20, RT-PCR) PMID:22685353; (TS26, RT-PCR) PMID:22685353; 3 more
- Trmt1l (tRNA methyltransferase 1 like): (TS28, northern) PMID:17198746; (TS28, RT-PCR) PMID:17198746
- Trmt2a (TRM2 tRNA methyltransferase 2A): (TS28, RT-PCR) PMID:14614146; (TS23, RNA in situ) PMID:21267068
- Trp53: (TS24, RNA in situ) PMID:1821855; (TS27, RT-PCR) PMID:20110366; 15 more
- Trp53bp1: (TS20, western) PMID:36441774
- Trp53bp2: (TS19, RT-PCR) PMID:9021147
- Trp53rkb: (TS24, RNA in situ) PMID:15226823
- Trp63: (TS28, RT-PCR) PMID:18256694
- Trp73: (TS22, RT-PCR) PMID:28358362
- Trpc4: (TS28, western) PMID:17345099
- Trpc5: (TS28, knock-in reporter) PMID:24194600
- Trpc6 (transient receptor potential cation channel, subfamily C, member 6): (TS28, knock-in reporter) PMID:24194600; (TS20, knock-in reporter) PMID:24194600
- Trpm2: (TS22, RNA in situ) PMID:14681479; (TS22, RNA in situ) PMID:12466854; 1 more
- Trpm3: (TS24, RNA in situ) PMID:15226823
- Trpm5: (TS28, RT-PCR) PMID:24367558; (TS27, RT-PCR) PMID:10915772
- Trpt1: (TS28, northern) PMID:12051830
- Tsc1: (TS21, northern) PMID:11438694
- Tsc2: (TS28, northern) PMID:8777431; (TS26, northern) PMID:8777431; 1 more
- Tsc22d1: (TS22, RNA in situ) PMID:14681479; (TS23, RNA in situ) PMID:21267068
- Tsg101: (TS28, RT-PCR)
- Tsil: (TS26, nuclease S1) PMID:8786139; (TS28, nuclease S1) PMID:8786139
- Tsix: (TS28, RT-PCR) PMID:10329421
- Tspan18: (TS28, knock-in reporter) PMID:24194600
- Tspan32 (tetraspanin 32): (TS21, RNA in situ) PMID:10950922; (TS17, RNA in situ) PMID:10950922; 1 more
- Tspan33: (TS23, RNA in situ) PMID:21267068
- Tspan8: (TS22, RNA in situ) PMID:15556938
- Tspo: (TS28, immunohistochemistry) PMID:32099945; (TS28, RT-PCR) PMID:19729679; 4 more
- Tspo2: (TS20, RNA in situ) PMID:19729679; (TS28, RNA in situ) PMID:19729679; 2 more
- Tspyl1: (TS28, RT-PCR) PMID:9730615; (TS28, northern) PMID:9730615
- Tspyl2: (TS20, immunohistochemistry) PMID:12619135; (TS19, immunohistochemistry) PMID:12619135; 4 more
- Tssc4: (TS27, RT-PCR) PMID:10915772
- Tst: (TS28, knock-in reporter) PMID:24194600; (TS22, RNA in situ) PMID:14681479
- Ttc3: (TS28, RT-PCR) PMID:9603993; (TS28, RT-PCR) PMID:12466854; 5 more
- Ttc36 (tetratricopeptide repeat domain 36): (TS28, immunohistochemistry) PMID:27826126; (TS24, western) PMID:27826126; 5 more
- Ttc39a: (TS23, RNA in situ) PMID:21267068
- Ttc7b: (TS24, RNA in situ) PMID:15226823
- Ttc8: (TS28, RT-PCR) PMID:25776555
- Ttc9: (TS26, western) PMID:22917536; (TS28, western) PMID:22917536
- Ttll12: (TS23, RNA in situ) PMID:21267068
- Ttpa: (TS26, RNase protection) PMID:10553000; (TS28, western) PMID:10553000; 8 more
- Ttr: (TS28, RT-PCR) PMID:18478268; (TS28, RT-PCR) PMID:15485926; 14 more
- Tuba1a: (TS28, RT-PCR) PMID:18603407; (TS28, RT-PCR) PMID:20466094; 2 more
- Tuba1b: (TS28, northern) PMID:3839797; (TS27, northern) PMID:3839797
- Tuba3a: (TS28, RT-PCR) PMID:34326397
- Tuba3b: (TS28, RT-PCR) PMID:34326397
- Tuba8: (TS28, RT-PCR) PMID:20466094
- Tubb1: (TS23, RNA in situ) PMID:21267068
- Tubb2a: (TS27, northern) PMID:3839797; (TS28, RT-PCR); 1 more
- Tubb2b: (TS28, RT-PCR) PMID:26105993; (TS28, RT-PCR) PMID:20466094
- Tubb3: (TS28, RT-PCR) PMID:20466094
- Tubb4a: (TS28, RT-PCR); (TS28, RT-PCR) PMID:18603407
- Tubb5 (tubulin, beta 5 class I): (TS27, northern) PMID:3839797; (TS28, RT-PCR); 3 more
- Tusc2: (TS28, RT-PCR) PMID:18772348
- Twf1: (TS22, RNA in situ) PMID:14681479
- Twf2: (TS22, RNA in situ) PMID:14681479
- Twist1: (TS28, RT-PCR) PMID:7547472
- Twsg1: (TS28, RT-PCR); (TS28, northern) PMID:11420619; 1 more
- Txndc15: (TS23, western) PMID:41518077
- Txnip: (TS22, RNA in situ) PMID:14681479
- Txnl1: (TS28, RNA in situ) PMID:16438969
- Txnrd1: (TS22, RNA in situ) PMID:14681479; (TS28, northern) PMID:15831471; 1 more
- Txnrd2: (TS28, RT-PCR) PMID:14614146; (TS23, RNA in situ) PMID:21267068; 1 more
- Tyms (thymidylate synthase): (TS20, knock-in reporter) PMID:24194600; (TS28, knock-in reporter) PMID:24194600; 1 more
- Tyro3: (TS22, RNase protection) PMID:7857657
- U2af1: (TS28, RT-PCR) PMID:12466854
- Uaca (uveal autoantigen with coiled-coil domains and ankyrin repeats): (TS28, northern) PMID:12761289
- Uba1: (TS28, RNase protection) PMID:8948595; (TS27, RT-PCR) PMID:12023983; 2 more
- Uba1y: (TS28, RNase protection) PMID:8948595
- Uba5: (TS28, western) PMID:30635284; (TS24, western) PMID:30635284
- Ubash3a: (TS28, RT-PCR) PMID:12466854; (TS22, RNA in situ) PMID:12466854
- Ubash3b: (TS23, RNA in situ) PMID:21267068
- Ubb: (TS20, knock-in reporter) PMID:22393459; (TS20, RT-PCR) PMID:22393459; 1 more
- Ubc: (TS20, RT-PCR) PMID:22393459; (TS21, RT-PCR) PMID:22393459; 2 more
- Ube2b: (TS28, knock-in reporter) PMID:24194600
- Ube2e1: (TS20, RNA in situ) PMID:22783725; (TS22, RNA in situ) PMID:22783725; 2 more
- Ube2g1: (TS28, knock-in reporter) PMID:24194600
- Ube2g2: (TS28, RT-PCR) PMID:12466854
- Ube2h: (TS28, RT-PCR)
- Ube2j1: (TS28, knock-in reporter) PMID:24194600
- Ube2k: (TS22, RNA in situ) PMID:14681479
- Ube2l6: (TS23, RNA in situ) PMID:21267068
- Ube2o: (TS28, knock-in reporter) PMID:24194600
- Ube2q1: (TS28, RT-PCR) PMID:23108111
- Ube2ql1: (TS28, RT-PCR) PMID:31202927
- Ube3b: (TS22, RNA in situ) PMID:14681479
- Ube3c: (TS28, knock-in reporter) PMID:24194600; (TS20, knock-in reporter) PMID:24194600; 1 more
- Ube4b: (TS22, RNA in situ) PMID:14681479; (TS28, western) PMID:22174917
- Ubqln1: (TS28, western) PMID:26222436
- Ubqln4: (TS28, northern) PMID:20940304; (TS28, northern) PMID:11162551; 2 more
- Ubr1: (TS28, northern) PMID:9653112
- Ubr4: (TS22, RNA in situ) PMID:14681479
- Ubxn8: (TS28, northern) PMID:9931425
- Uchl3: (TS28, northern) PMID:10713173; (TS28, northern) PMID:11829485
- Uchl5: (TS28, western) PMID:26222436
- Ucp1: (TS24, immunohistochemistry) PMID:9559644; (TS27, immunohistochemistry) PMID:9559644
- Ucp2: (TS17, RNA in situ) PMID:17316620; (TS22, RNA in situ) PMID:17316620; 10 more
- Ufc1: (TS28, western) PMID:30635284; (TS24, western) PMID:30635284
- Ufd1: (TS28, RT-PCR) PMID:14614146
- Ufl1: (TS24, western) PMID:30635284; (TS28, western) PMID:30635284
- Ufsp1: (TS23, RNA in situ) PMID:21267068; (TS28, western) PMID:30635284
- Ufsp2: (TS24, western) PMID:30635284; (TS28, western) PMID:30635284
- Ugcg: (TS22, RNA in situ) PMID:14681479
- Ugdh: (TS22, RNA in situ) PMID:14681479
- Ugp2: (TS25, RT-PCR) PMID:27215380
- Ugt1a1: (TS28, RT-PCR) PMID:26926046; (TS25, RT-PCR) PMID:26926046; 2 more
- Ugt1a6a: (TS22, RNA in situ) PMID:14681479
- Ugt1a6b: (TS22, RNA in situ) PMID:14681479
- Ugt2b34 (UDP glucuronosyltransferase 2 family, polypeptide B34): (TS22, RNA in situ) PMID:14681479
- Uhmk1: (TS27, northern) PMID:7724523
- Umodl1: (TS28, RT-PCR) PMID:12466854
- Unc45b: (TS28, RT-PCR) PMID:12383505
- Unc93b1: (TS28, RT-PCR) PMID:34589086
- Uncx (UNC homeobox): (TS22, RNA in situ) PMID:14681479; (TS28, northern) PMID:8855241
- Ung: (TS28, northern) PMID:10871356
- Uox: (TS27, western) PMID:11461119; (TS28, western) PMID:11461119; 2 more
- Upb1: (TS22, RT-PCR) PMID:25857663
- Upf2: (TS28, western) PMID:27149259
- Uqcr10 (ubiquinol-cytochrome c reductase, complex III subunit X): (TS22, RNA in situ) PMID:14681479
- Uqcr11: (TS22, RNA in situ) PMID:14681479
- Uqcrb: (TS22, RNA in situ) PMID:14681479
- Uqcrc1: (TS22, RNA in situ) PMID:14681479; (TS23, RNA in situ) PMID:21267068
- Uqcrc2: (TS26, western) PMID:28188211; (TS27, western) PMID:11583975; 6 more
- Uqcrfs1: (TS22, RNA in situ) PMID:14681479
- Uqcrh: (TS22, RNA in situ) PMID:14681479; (TS23, RNA in situ) PMID:21267068; 1 more
- Uqcrq (ubiquinol-cytochrome c reductase, complex III subunit VII): (TS28, RT-PCR) PMID:16901643; (TS22, RNA in situ) PMID:14681479
- Urb1 (URB1 ribosome biogenesis 1 homolog (S. cerevisiae)): (TS22, RNA in situ) PMID:12466854; (TS28, RT-PCR) PMID:12466854
- Uri1: (TS28, northern) PMID:9878255; (TS23, immunohistochemistry) PMID:9878255
- Uroc1: (TS22, RNA in situ) PMID:14681479
- Urod: (TS23, RNA in situ) PMID:21267068; (TS22, RNA in situ) PMID:14681479; 1 more
- Uros (uroporphyrinogen III synthase): (TS22, RNA in situ) PMID:14681479; (TS22, RT-PCR) PMID:20508144; 1 more
- Use1: (TS28, RT-PCR) PMID:16939003
- Ushbp1: (TS28, RT-PCR) PMID:22016184
- Usp10 (ubiquitin specific peptidase 10): (TS28, RT-PCR)
- Usp14: (TS28, western) PMID:26222436
- Usp16: (TS28, RT-PCR) PMID:35640597; (TS28, RT-PCR) PMID:12466854; 1 more
- Usp2: (TS28, knock-in reporter) PMID:24194600; (TS28, western) PMID:14686789; 4 more
- Usp22: (TS28, northern) PMID:16378762; (TS20, RNA in situ) PMID:16378762; 1 more
- Usp25: (TS28, northern) PMID:10644437; (TS28, RT-PCR) PMID:12466854; 2 more
- Usp3: (TS28, knock-in reporter) PMID:24194600
- Usp38: (TS28, knock-in reporter) PMID:24194600
- Usp40: (TS28, RT-PCR) PMID:28148530
- Usp42: (TS28, northern) PMID:16904385
- Usp48: (TS26, immunohistochemistry) PMID:25575566
- Usp8: (TS28, western) PMID:11500497; (TS28, northern) PMID:11500497
- Usp9x: (TS22, RNA in situ) PMID:9178254; (TS28, RT-PCR) PMID:9384609; 1 more
- Uts2: (TS28, knock-in reporter) PMID:24194600
- Uty: (TS27, RT-PCR) PMID:12023983; (TS28, RT-PCR) PMID:12023983; 1 more
- Vamp7: (TS28, northern) PMID:10564831
- Vamp8: (TS28, knock-in reporter) PMID:24194600
- Vangl1: (TS20, RNA in situ) PMID:16487141; (TS22, RNA in situ) PMID:16487141
- Vangl2: (TS28, northern) PMID:11431695
- Vars1: (TS22, RNA in situ) PMID:14681479
- Vasn: (TS20, knock-in reporter) PMID:22426063
- Vasp: (TS28, western) PMID:10069337
- Vav1: (TS19, RT-PCR) PMID:9811459; (TS23, RNA in situ) PMID:21267068
- Vav2: (TS28, northern) PMID:8710375
- Vav3: (TS23, RNA in situ) PMID:21267068
- Vax2: (TS28, RT-PCR) PMID:15703187
- Vbp1: (TS28, northern) PMID:9931330; (TS20, RNA in situ) PMID:9931330; 2 more
- Vcam1: (TS21, immunohistochemistry) PMID:7526952; (TS22, RT-PCR) PMID:28358362; 1 more
- Vcan: (TS23, RT-PCR) PMID:26385570; (TS28, RT-PCR) PMID:8530092; 9 more
- Vcl: (TS22, western) PMID:19776009; (TS20, western) PMID:36441774; 2 more
- Vcp: (TS28, western) PMID:30476006; (TS28, RT-PCR) PMID:30476006
- Vdac1: (TS18, immunohistochemistry) PMID:17049929; (TS27, western) PMID:11585841; 3 more
- Vdac2: (TS22, RNA in situ) PMID:14681479
- Vdr: (TS28, RT-PCR) PMID:25405762; (TS22, RNA in situ) PMID:14681479; 1 more
- Vegfa: (TS24, immunohistochemistry) PMID:41015105; (TS22, RT-PCR) PMID:35159350; 13 more
- Vegfb: (TS28, northern) PMID:8637916; (TS28, RT-PCR)
- Vegfc: (TS22, RT-PCR) PMID:18617288; (TS28, northern) PMID:9012504; 3 more
- Vegfd: (TS20, RNA in situ) PMID:9622638; (TS25, RNA in situ) PMID:9622638
- Veph1 (ventricular zone expressed PH domain-containing 1): (TS28, RT-PCR) PMID:15388229
- Vezf1: (TS24, northern) PMID:9986727
- Vgll3: (TS28, northern) PMID:19118645
- Vhl: (TS24, RNA in situ) PMID:8521303; (TS21, RNA in situ) PMID:8521303
- Vim: (TS22, RNA in situ) PMID:14681479; (TS28, immunohistochemistry) PMID:15261829; 7 more
- Vkorc1: (TS27, western) PMID:29321368; (TS28, RT-PCR) PMID:29321368; 7 more
- Vkorc1l1: (TS26, western) PMID:29321368; (TS28, RT-PCR) PMID:29321368; 7 more
- Vldlr: (TS28, northern) PMID:8013374; (TS22, RT-PCR) PMID:25857663; 1 more
- Vma21: (TS28, western) PMID:37756622; (TS28, RT-PCR) PMID:37756622
- Vma22: (TS28, northern) PMID:16378758
- Vmp1: (TS28, western) PMID:42284404
- Vnn3: (TS26, RT-PCR) PMID:32023452; (TS28, RT-PCR) PMID:32023452; 1 more
- Vopp1: (TS24, RNA in situ) PMID:15226823
- Vpreb1a: (TS23, RT-PCR) PMID:8625987; (TS22, RT-PCR) PMID:8625987; 3 more
- Vpreb1b: (TS23, RT-PCR) PMID:8625987; (TS25, RT-PCR) PMID:8625987; 3 more
- Vps13b: (TS28, RT-PCR) PMID:37573958
- Vps13d: (TS28, knock-in reporter) PMID:24194600
- Vps26a: (TS23, RNA in situ) PMID:1638986
- Vps26c: (TS22, RNA in situ) PMID:12466854; (TS28, RT-PCR) PMID:12466854; 1 more
- Vps35: (TS28, RT-PCR); (TS28, RT-PCR) PMID:8678978
- Vps39: (TS28, northern) PMID:20961651; (TS28, western) PMID:20961651; 2 more
- Vps52: (TS28, RT-PCR) PMID:15112104
- Vps9d1: (TS28, knock-in reporter) PMID:24194600
- Vrk1: (TS24, RT-PCR) PMID:12782311; (TS20, RT-PCR) PMID:12782311; 7 more
- Vrk2: (TS23, RT-PCR) PMID:12782311; (TS17, RT-PCR) PMID:12782311; 7 more
- Vrk3: (TS19, RT-PCR) PMID:12782311; (TS24, RT-PCR) PMID:12782311; 7 more
- Vsir (V-set immunoregulatory receptor): (TS28, northern) PMID:21768399
- Vtcn1: (TS28, RT-PCR) PMID:12920180
- Vti1a: (TS28, knock-in reporter) PMID:24194600
- Vtn: (TS26, RNA in situ) PMID:7544171; (TS22, RT-PCR) PMID:7544171; 21 more
- Vwa8: (TS28, RT-PCR) PMID:29660410
- Vwc2: (TS28, RT-PCR) PMID:19852960; (TS28, RT-PCR) PMID:17400546
- Vwc2l: (TS28, RT-PCR) PMID:19852960
- Vwf: (TS20, RNA in situ) PMID:16956626; (TS23, RNA in situ) PMID:21267068; 3 more
- Wars1: (TS22, RNA in situ) PMID:14681479
- Was: (TS28, RT-PCR) PMID:16723544
- Wasf1: (TS27, western) PMID:30687000; (TS28, RT-PCR) PMID:16723544; 3 more
- Wasf2: (TS28, RT-PCR) PMID:12856283
- Washc1: (TS28, western) PMID:23974797; (TS28, northern) PMID:11701968
- Washc2: (TS24, RNA in situ) PMID:15226823
- Washc3: (TS28, knock-in reporter) PMID:24194600
- Wasl: (TS24, western) PMID:25982384; (TS28, RT-PCR) PMID:16723544
- Wbp1l (WW domain binding protein 1 like): (TS28, knock-in reporter) PMID:24194600
- Wdfy3: (TS24, RNA in situ) PMID:15226823
- Wdhd1: (TS28, RT-PCR) PMID:33716172
- Wdpcp: (TS28, RT-PCR) PMID:34225660
- Wdr12: (TS28, knock-in reporter) PMID:24194600
- Wdr19: (TS28, northern) PMID:12906858
- Wdr36: (TS23, RNA in situ) PMID:21267068
- Wdr4: (TS28, RT-PCR) PMID:12466854; (TS28, RT-PCR) PMID:10950928; 1 more
- Wdr45: (TS28, western) PMID:34799629
- Wdr46 (WD repeat domain 46): (TS28, RT-PCR) PMID:15112104
- Wdr47: (TS26, western) PMID:32320668
- Wdr5: (TS28, northern) PMID:11551928
- Wdr55: (TS23, RNA in situ) PMID:21267068
- Wdr83 (WD repeat domain containing 83): (TS20, immunohistochemistry) PMID:37509073; (TS28, immunohistochemistry) PMID:37509073
- Wfdc17: (TS28, RT-PCR) PMID:31202927
- Wfdc2: (TS28, RT-PCR) PMID:12909348
- Wfikkn2: (TS28, RT-PCR) PMID:12595574
- Whamm: (TS28, knock-in reporter) PMID:24194600
- Wif1: (TS22, RNA in situ) PMID:14681479; (TS23, RNA in situ) PMID:21267068
- Wincr1: (TS21, RT-PCR) PMID:29209359
- Wnk1: (TS28, RNA in situ) PMID:23451271; (TS23, RNA in situ) PMID:23451271; 4 more
- Wnt1: (TS22, RT-PCR) PMID:19562671; (TS26, RT-PCR) PMID:19562671; 4 more
- Wnt10a (WNT family member 10A): (TS28, northern) PMID:8875992; (TS24, RT-PCR) PMID:19562671; 7 more
- Wnt10b (WNT family member 10B): (TS26, RT-PCR) PMID:19562671; (TS24, RT-PCR) PMID:19562671; 8 more
- Wnt16: (TS27, RT-PCR) PMID:19562671; (TS20, RT-PCR) PMID:19562671; 3 more
- Wnt2: (TS28, RT-PCR) PMID:18800919; (TS28, RT-PCR) PMID:19562671; 9 more
- Wnt2b: (TS22, RT-PCR) PMID:19562671; (TS27, RT-PCR) PMID:19562671; 7 more
- Wnt3: (TS26, RT-PCR) PMID:19562671; (TS28, RT-PCR) PMID:19562671; 6 more
- Wnt3a: (TS22, RT-PCR) PMID:19562671; (TS20, RT-PCR) PMID:19562671; 7 more
- Wnt4: (TS28, RT-PCR) PMID:18800919; (TS28, RT-PCR) PMID:19562671; 11 more
- Wnt5a: (TS23, RT-PCR) PMID:18800919; (TS18, RT-PCR) PMID:12433684; 13 more
- Wnt5b: (TS28, northern) PMID:2279700; (TS28, RT-PCR) PMID:18800919; 7 more
- Wnt6: (TS24, RT-PCR) PMID:19562671; (TS22, RT-PCR) PMID:19562671; 7 more
- Wnt7a: (TS23, RT-PCR) PMID:18800919; (TS27, RT-PCR) PMID:18800919; 1 more
- Wnt7b: (TS27, RT-PCR) PMID:18800919; (TS23, RT-PCR) PMID:18800919
- Wnt8a: (TS22, RT-PCR) PMID:19562671; (TS20, RT-PCR) PMID:19562671; 6 more
- Wnt9a (WNT family member 9A): (TS23, RNA in situ) PMID:21267068; (TS22, RNA in situ) PMID:14681479
- Wnt9b: (TS26, RT-PCR) PMID:19562671; (TS22, RT-PCR) PMID:19562671; 6 more
- Wt1: (TS19, RT-PCR) PMID:19998061; (TS20, immunohistochemistry) PMID:37509073; 10 more
- Wtap: (TS28, RT-PCR) PMID:11001926
- Wtip (WT1 interacting protein): (TS28, knock-in reporter) PMID:24194600
- Wwox: (TS28, immunohistochemistry) PMID:17360458; (TS28, western) PMID:17360458
- Wwtr1: (TS26, western) PMID:34907157; (TS20, western) PMID:34907157; 2 more
- Xbp1: (TS28, RT-PCR) PMID:16469704; (TS28, RT-PCR) PMID:18528784; 2 more
- Xdh: (TS23, RT-PCR) PMID:42019360; (TS28, RT-PCR) PMID:42019360; 7 more
- Xist: (TS28, RT-PCR) PMID:7615259; (TS28, RT-PCR) PMID:10329421
- Xk: (TS23, RNA in situ) PMID:21267068
- Xlr3a: (TS27, RT-PCR) PMID:15908953
- Xlr3b: (TS27, RT-PCR) PMID:15908953
- Xlr4b: (TS27, RT-PCR) PMID:15908953
- Xlr4c: (TS27, RT-PCR) PMID:15908953
- Xpnpep3: (TS28, knock-in reporter) PMID:24194600
- Xpo1: (TS22, RNA in situ) PMID:14681479
- Xpo7: (TS22, northern) PMID:20711497; (TS21, RT-PCR) PMID:30921348; 3 more
- Xrcc1 (X-ray repair complementing 1): (TS28, RT-PCR)
- Yaf2: (TS19, RNA in situ) PMID:14557078
- Yap1: (TS23, western) PMID:34907157; (TS20, western) PMID:34907157; 2 more
- Yars1: (TS22, RNA in situ) PMID:14681479
- Yars2: (TS23, RNA in situ) PMID:21267068; (TS22, RNA in situ) PMID:14681479
- Ybey: (TS28, RT-PCR) PMID:12466854
- Ybx1: (TS21, RNA in situ) PMID:17082189; (TS22, immunohistochemistry) PMID:39954256; 1 more
- Ybx3 (Y box protein 3): (TS17, RNA in situ) PMID:20059953; (TS17, RNA in situ) PMID:24146773; 3 more
- Yes1: (TS28, RT-PCR) PMID:21901128; (TS28, northern) PMID:8570184
- Ylpm1: (TS28, knock-in reporter) PMID:24194600
- Ypel3: (TS28, knock-in reporter) PMID:24194600
- Ypel5: (TS24, RNA in situ) PMID:15226823
- Ythdc1: (TS26, RT-PCR) PMID:35874829
- Ythdc2: (TS26, RT-PCR) PMID:35874829
- Ythdf1: (TS26, RT-PCR) PMID:35874829
- Ythdf2: (TS26, RT-PCR) PMID:35874829
- Ythdf3: (TS26, RT-PCR) PMID:35874829
- Ywhab: (TS28, western) PMID:29118970
- Ywhae: (TS28, western) PMID:29118970; (TS19, western) PMID:19865483; 6 more
- Ywhag: (TS22, RNA in situ) PMID:14681479
- Ywhah (tyrosine 3-monooxygenase/tryptophan 5-monooxygenase activation protein, eta polypeptide): (TS28, RT-PCR); (TS22, RNA in situ) PMID:14681479
- Ywhaq: (TS17, RT-PCR) PMID:19998061; (TS19, RT-PCR) PMID:19998061; 2 more
- Ywhaz: (TS28, RT-PCR); (TS28, western) PMID:29118970
- Yy1: (TS28, RT-PCR) PMID:19638226; (TS24, RT-PCR) PMID:19638226; 1 more
- Yy2: (TS28, RT-PCR) PMID:19638226; (TS24, RT-PCR) PMID:19638226; 1 more
- Zap70: (TS23, RNA in situ) PMID:7553892; (TS28, northern) PMID:7553892; 1 more
- Zbed4: (TS28, knock-in reporter) PMID:24194600; (TS28, northern) PMID:21850176
- Zbtb1: (TS17, RNA in situ) PMID:20059953
- Zbtb16: (TS22, RNA in situ) PMID:14681479; (TS24, RT-PCR) PMID:7892256; 6 more
- Zbtb20: (TS22, RNA in situ) PMID:14681479; (TS22, RNA in situ) PMID:17953485; 4 more
- Zbtb22: (TS28, RT-PCR) PMID:15112104
- Zbtb4: (TS28, knock-in reporter) PMID:24194600
- Zbtb43: (TS28, knock-in reporter) PMID:24194600
- Zbtb46: (TS28, knock-in reporter) PMID:24194600
- Zbtb7a: (TS21, immunohistochemistry) PMID:15662416; (TS28, northern) PMID:9927193
- Zc3h8: (TS28, northern) PMID:11318609; (TS20, RNA in situ) PMID:11318609; 2 more
- Zdbf2: (TS28, RT-PCR) PMID:24589776; (TS27, RT-PCR) PMID:24589776
- Zdbf2linc: (TS23, RT-PCR) PMID:23764515; (TS24, RT-PCR) PMID:26025256
- Zdhhc2: (TS24, RNA in situ) PMID:15226823
- Zdhhc8: (TS28, RT-PCR) PMID:14614146
- Zeb1: (TS28, northern) PMID:10567582; (TS19, knock-in reporter) PMID:16598713
- Zeb2: (TS28, northern) PMID:16957952; (TS28, northern) PMID:15006694; 8 more
- Zfand5: (TS23, RNA in situ) PMID:21267068; (TS22, RNA in situ) PMID:14681479
- Zfhx2: (TS28, northern) PMID:16257534; (TS28, RT-PCR) PMID:23300874
- Zfhx3: (TS28, RT-PCR) PMID:23300874; (TS25, northern) PMID:8174773; 2 more
- Zfhx4: (TS24, RNA in situ) PMID:15226823; (TS28, RT-PCR) PMID:10873665; 1 more
- Zfp1: (TS28, northern) PMID:2574853
- Zfp101: (TS28, RT-PCR) PMID:15112104
- Zfp106: (TS27, northern) PMID:9507006; (TS28, northern) PMID:9507006; 3 more
- Zfp108: (TS17, RNA in situ) PMID:20059953
- Zfp11: (TS28, northern) PMID:2452975
- Zfp110: (TS17, RNA in situ) PMID:20059953
- Zfp13: (TS28, northern) PMID:2452975
- Zfp148: (TS28, knock-in reporter) PMID:24194600
- Zfp180: (TS19, RNA in situ) PMID:20059953
- Zfp185: (TS28, northern) PMID:8828036
- Zfp207: (TS24, RNA in situ) PMID:15226823
- Zfp219: (TS28, RT-PCR) PMID:36076959; (TS28, RT-PCR) PMID:20940257
- Zfp24: (TS28, northern) PMID:10542327
- Zfp26: (TS28, northern) PMID:3143103
- Zfp266: (TS24, RNA in situ) PMID:15226823
- Zfp27: (TS28, northern) PMID:3143103
- Zfp275: (TS28, RT-PCR) PMID:8828036
- Zfp276: (TS28, northern) PMID:10936049
- Zfp326: (TS19, RNA in situ) PMID:10798446
- Zfp346: (TS28, knock-in reporter) PMID:24194600
- Zfp354a: (TS28, RT-PCR)
- Zfp36: (TS28, RT-PCR); (TS28, northern) PMID:1699942
- Zfp365: (TS28, RT-PCR) PMID:16617106
- Zfp367 (zinc finger protein 367): (TS20, RT-PCR) PMID:15344908
- Zfp36l1: (TS28, RT-PCR); (TS19, RNA in situ) PMID:20059953; 1 more
- Zfp36l2: (TS22, northern) PMID:19633199; (TS28, northern) PMID:19633199; 1 more
- Zfp385a: (TS22, knock-in reporter) PMID:10585558; (TS22, RNA in situ) PMID:10585558
- Zfp414: (TS28, RT-PCR) PMID:15112104
- Zfp422: (TS25, northern) PMID:12952191; (TS27, northern) PMID:12952191; 3 more
- Zfp423: (TS28, RT-PCR) PMID:15048087
- Zfp444: (TS24, RT-PCR) PMID:26025256
- Zfp449: (TS28, RT-PCR) PMID:25546433
- Zfp462: (TS28, RT-PCR) PMID:17353115
- Zfp469: (TS28, RT-PCR) PMID:29716997
- Zfp51: (TS28, northern) PMID:10384051
- Zfp52: (TS25, RT-PCR) PMID:16971476; (TS21, RT-PCR) PMID:16971476
- Zfp536: (TS28, western) PMID:19398580
- Zfp54: (TS28, northern) PMID:10384051
- Zfp57: (TS24, RNA in situ) PMID:15226823
- Zfp62: (TS21, RT-PCR) PMID:16971476
- Zfp64: (TS28, RT-PCR) PMID:18430783; (TS28, northern) PMID:18430783
- Zfp692: (TS19, RNA in situ) PMID:20059953; (TS17, RNA in situ) PMID:20059953
- Zfp748: (TS19, RT-PCR) PMID:18588511; (TS21, RT-PCR) PMID:18588511
- Zfp768 (zinc finger protein 768): (TS28, western) PMID:40133474; (TS28, immunohistochemistry) PMID:40133474
- Zfp81 (zinc finger protein 81): (TS28, RT-PCR) PMID:15112104
- Zfp830: (TS28, northern) PMID:15988037
- Zfp871: (TS28, knock-in reporter) PMID:24194600
- Zfp932: (TS28, RT-PCR) PMID:21177534
- Zfpm1: (TS19, RT-PCR) PMID:25952549; (TS28, RT-PCR) PMID:18800919; 10 more
- Zfpm2: (TS28, RT-PCR) PMID:17445768; (TS28, northern) PMID:9927675; 2 more
- Zfx: (TS22, RT-PCR) PMID:19865483; (TS19, RT-PCR) PMID:19865483; 3 more
- Zfy1: (TS20, RT-PCR) PMID:1968414
- Zfy2: (TS20, RT-PCR) PMID:1968414
- Zfyve21: (TS28, knock-in reporter) PMID:24194600
- Zfyve9: (TS28, western) PMID:25170969
- Zglp1: (TS28, northern) PMID:21123517; (TS28, RT-PCR) PMID:21123517
- Zhx2: (TS27, RT-PCR) PMID:37847682; (TS27, RT-PCR) PMID:28258223; 7 more
- Zhx3: (TS28, knock-in reporter) PMID:24194600; (TS22, RNA in situ) PMID:14681479
- Zic2 (zinc finger protein of the cerebellum 2): (TS28, RT-PCR)
- Zic3: (TS28, RNase protection) PMID:8557628; (TS24, RNA in situ) PMID:15226823
- Zik1: (TS28, northern) PMID:8910362
- Zim1: (TS27, RT-PCR) PMID:10196374; (TS22, RT-PCR) PMID:20168089
- Zkscan17: (TS28, northern) PMID:15169884
- Zmiz2: (TS28, knock-in reporter) PMID:24194600
- Zmym3: (TS28, RT-PCR) PMID:10662551; (TS28, northern) PMID:10662551
- Znhit2: (TS22, RNA in situ) PMID:10602999; (TS25, RNA in situ) PMID:10602999
- Znhit3: (TS23, RNA in situ) PMID:21267068
- Znrd2: (TS24, northern) PMID:10512749
- Zpr1: (TS28, northern) PMID:8650580
- Zrsr2: (TS28, RT-PCR)
- Zrsr2-ps1: (TS23, RNA in situ) PMID:21267068
- Zscan10: (TS20, RNA in situ) PMID:25111779; (TS28, RT-PCR) PMID:17628018
- Zscan21: (TS28, RNase protection) PMID:1284028; (TS28, northern) PMID:1284028
- Zscan5b: (TS28, RT-PCR) PMID:31155506
- Zwilch: (TS28, knock-in reporter) PMID:24194600
- Zzef1: (TS28, knock-in reporter) PMID:24194600

Further genes annotated to more specific terms (183):
Mrto4 Tnfrsf14 Serinc3 Cd82 Ninl Adgrl4 Fkbp11 Spink4 Zc3hav1 Atp5if1 Mtpap Tfr2 Plac8 Tmem150a Narf Unkl Stom Fam180a Fggy Apeh Chchd3 Slamf1 Mfsd2b Ptpn23 Cttnbp2nl
Gckr Cfb Fam111a Gstp3 Spdl1 Txnl4a Serpina1a Micall2 Serpinb1a Frrs1 Rcc2 Ccnf Dcun1d5 Cycs Btk Dnajc22 Spp2 Slc25a38 Gramd1a Prcp Actrt2 Orc6 Arl11 Pter Rpl8
Ciapin1 Tmem40 Cdr2 Gypc Tonsl Copb2 Ppm1h Ccl11 Serpina1c Lactb2 Cd200 Lbp Unc119 Arl5a Tpr Serpina1b Ddhd1 Slpi Icam1 C8a Dapp1 Aunip Ipo13 Exoc6 Cenpo
Sparcl1 Gucd1 Slc38a5 Ebp Sowaha Cyp2d13 Tmem151b Mindy2 Atl2 Paqr9 Zyx Ssr4 Serpina1e Scd3 Rcl1 Dmtn Tent5c Snx5 Serpinb1c C1qtnf12 Ces2b H2-T13 Treml1 Arhgap24 Mak16
Cdca3 Hmga1b Rnf181 Cacybp H1f6 Uhrf1 Samd14 Ubac1 F8a Chmp2a Mapkapk3 Pcbd1 Bcap29 Haus1 Insig1 Pdlim7 Mt2 Gtf2e2 Btnl10 Rassf6 Oma1 Serpinb10 Grpel1 Cd200r1 Ppbp
Tcp11l2 Hbq1b Lmtk3 Serpina10 Uba7 Gm5648 Apoh Mir501 Tma16 Serpina1d Dph2 Fastkd2 Dhrs11 Kcnk6 Mir453 Stxbp2 Slc15a3 Apoo Dnajc12 Gtf2h5 Vps37c Cdca7l Clec2e Sc5d U2af2
2810459M11Rik Pabpc6 Smim3 Kctd11 Mtif2 Gfm2 Clp1 Svep1 Xrcc6 Isg20 Cfp Cxcl5 Akr1c13 Rab5if Ndufaf4 Mtx1 P2rx1 Gphr Clec12a F2rl3 Kcnj5 Gnl3 Psmc4 Emb Rlig1
R3hcc1l Nop2 Irag1 Lect2 Dennd4a Slain2 Asf1b C1s1
